Organism: Mus musculus
Source: Gene Ontology annotations
Aspect: cellular component
Evidence codes: IBA biological aspect of ancestor; IDA direct assay; IEA electronic annotation; IGI genetic interaction; IPI physical interaction; ISO sequence orthology

Genes annotated directly (9):
- Scn8a: part of, IPI with Scn1b PMID:15272007; IPI with Scn5a PMID:15272007; IPI with Scn1a PMID:15272007
- Scnn1b: part of, IGI with Scnn1a PMID:17715136; IGI with Scnn1g PMID:17715136; IDA PMID:32079677; IBA; 2 more
- Scn1b: part of, IPI with Scn5a PMID:15272007; IPI with Scn1a PMID:15272007; IPI with Scn8a PMID:15272007
- Trpm4: part of, IEA; ISO
- Scnn1g: part of, IDA PMID:10232677; IGI with Scnn1a PMID:17715136; IGI with Scnn1b PMID:17715136; IDA PMID:32079677; 3 more
- Scnn1a: part of, IDA PMID:10232677; IGI with Scnn1g PMID:17715136; IGI with Scnn1b PMID:17715136; IDA PMID:32079677; 3 more
- Unc80 (unc-80, NALCN activator): part of, IDA PMID:19092807; IBA
- Scn5a: part of, IPI with Scn1b PMID:15272007; IPI with Scn1a PMID:15272007; IPI with Scn8a PMID:15272007
- Scn1a: part of, IPI with Scn1b PMID:15272007; IPI with Scn5a PMID:15272007; IPI with Scn8a PMID:15272007

Further genes annotated to more specific terms (22):
Unc79, Nalcn, Scn4a, Scn11a, Scn2b, Scn4b, Gria4, Scn10a, Cacna1i, Nalf1, Grik5, Scn3a, Scn7a, Scn2a, Grik2, Grik1, Scn3b, Grik3, Scn9a, Cacna1h, Cacna1g, Grik4

GO term: sodium channel complex
An ion channel complex through which sodium ions pass.
Identifier: GO:0034706
Parent terms: is a cation channel complex
Child terms with annotated genes: voltage-gated sodium channel complex (21); kainate selective glutamate receptor complex (6)
